Phenotype: abnormal auchene hair morphology
Species: Mus musculus
Database: Mouse Genome Informatics, Mammalian Phenotype annotations of single-gene genotypes
Description: any structural anomaly of truncal hairs having a single constriction and bend about midway along the hair shaft, and contain two or more air cells in the medulla
Identifier: MP:0000405
Parent terms: is a abnormal coat/ hair morphology
Child terms with annotated genes: increased curvature of auchene hairs (1); absent auchene hairs (3)

Genes whose perturbation gives this phenotype (11):
- Ahr (aryl-hydrocarbon receptor): Ahr<tm1Gonz>/Ahr<tm1Gonz> PMID:9396142
- Cdkn1a (cyclin dependent kinase inhibitor 1A): Cdkn1a<tm1Led>/Cdkn1a<tm1Led> PMID:17848507; Cdkn1a<tm1Led>/Cdkn1a<+> PMID:17848507
- Edar (ectodysplasin-A receptor): Edar<tm1.1Bamo>/Edar<tm1.1Bamo> PMID:23415220
- Fgf20 (fibroblast growth factor 20): Fgf20<tm1.1Dor>/Fgf20<tm1.1Dor> PMID:23431057
- Fgf5 (fibroblast growth factor 5): Fgf5<go>/Fgf5<go> PMID:6397398
- gs (glabrous): gs/gs
- Nsdhl (NAD(P) dependent steroid dehydrogenase-like): Nsdhl<Str-1H>/Nsdhl<+> PMID:10369263
- Ovol1 (ovo like zinc finger 1): Ovol1<tm1Efu>/Ovol1<tm1Efu> PMID:9808631
- Pkp3 (plakophilin 3): Pkp3<tm1.1Fvr>/Pkp3<tm1.1Fvr> PMID:18079750
- Runx3 (runt related transcription factor 3): Runx3<tm1Yg>/Runx3<tm1Yg> PMID:15937937
- Sox2 (SRY (sex determining region Y)-box 2): Sox2<ysb>/Sox2<ysb> PMID:12036291

Further genes annotated to more specific terms (3):
Cux1, Ets2, Sox18
